# HSFX2 (heat shock transcription factor family, X-linked 2)

Organism: Homo sapiens
Source: ChEA3 tissue library, urinary
Content: genes co-expressed with the factor in samples of this tissue

Co-expressed genes (300):
PCNPP1, URGCP-MRPS24, PSMC1P5, RP3-405J10.2, AP000344.4, RP11-248E9.1, ANGPTL6, GAPDHP17, DDX11L10, ANKRD7, RP11-222O23.1, RP11-34P13.15, AC105052.1, RP11-475I24.1, GGTLC3, AC024937.6, RP11-350E12.4, KCNK13, MST1L, CTD-2538G9.3, TPTE2P1, INTS4P1, FUNDC2P3, ZNF625-ZNF20, RP11-282M24.1,
CEMP1, RP11-341G2.3, RP11-1072C15.7, SLC16A14P1, RP3-395C13.1, AP000936.5, RP11-666O2.1, RP11-359B20.5, RPS27AP14, CTAGE9, AC104534.3, RP11-278L15.4, RP4-667H12.4, TECRP1, CHGB, ZNF658B, TCIM, AC244489.1, RP11-163E9.2, RP5-933K21.2, OR5M13P, GRAPL, ADCK1, AC009237.2, IGHVIII-76-1,
KPTN, C3orf18, DNASE1L2, PRRT1, NUAK2, CDY10P, LLNLR-276E7.1, OCM, RPL12P25, CTC-447K7.1, TPSG1, MTCO2P4, RP11-16P20.2, CCDC74B, ANKRD2, KNG1, TYRP1, CTD-2503O16.3, AC073063.10, NPIPB11, RP11-434D2.9, COX7A2P1, RERGL, RPL9P29, RTL8A,
SIRT3, CRYBB2, TMEM186, IFNA17, DUSP5P2, RP11-725G5.3, TSPAN8, GTF2IP1, POU6F1, PRKCQ, VAMP2, AC093162.3, AKAP3, PCDHGA7, GAL3ST3, RP11-696L21.2, RP11-314A15.3, GP2, RP13-643D4.1, RP11-453D21.1, EEF1DP4, KRT18P25, RP11-231C14.4, EGR2, BTG2,
RPL39P34, AC110615.1, RPL36AP29, CCDC107, CTD-3244O18.5, GZF1, SLC60A1, YWHAEP3, AC009299.5, STX5, DHRS12, TBC1D3I, RP9P, DPRXP7, RP11-468E2.1, VN1R107P, MPC1, F8A1, NPIPA8, NLRX1, OR8S21P, MAL, VN1R91P, WFIKKN1, BSCL2,
RPL5P2, CAPZA3, EMD, NPIPB7, RBMX2, MUC15, IL19, CCDC28A, STRADA, DNAJC11, ZCWPW1, RP11-43P8.2, FITM1, SPA17P1, ARMCX7P, MT-ND2, RPL32P29, KRT87P, RP11-326E7.1, FAM27E3, CTC-422A18.1, RPS17P15, SLC25A22, PPP1R11, PPIAP25,
PARL, SDR39U1, RAC1, NAT14, LACRT, AC007881.4, MEPCE, CTD-2369P2.12, CAPNS1, ZNF177, HRCT1, ATP12A, RP1-34B20.19, B3GAT3, EFHD1, TMEM203, GAD1, RP11-356O22.4, ZNF579, RP11-644F5.12, DNAJC19, FGF9, SEMA6D, PEX12, CCT6P4,
RPL21P119, KRT18P42, CPVL, RP11-326A13.3, HRAS, DYNC2I2, IER2, EMC8, ZDHHC12, PTP4A1, ZNF358, TNXA, RP11-972P1.8, KLHL21, RP5-827C21.1, NACAP8, PRR18, OARD1, RAP1GAP, HMGB3P24, C6orf52, ZNF784, APBB3, RUFY1, FAM171A1,
AC020915.2, BSG, SMIM19, GGTLC1, RPS2P52, TSEN54, HSPBP1, ODAD2P1, ZNF764, CLUL1, CTF1, AC132008.1, CFAP144P2, BOLA2B, RP11-467L19.11, TMEM179B, NRTN, HAUS7, MLF2, RP11-713C19.2, FAM174C, FIZ1, ARRDC4, TMEM240, ST13P12,
ABCC6P2, NOC4L, RCE1, AL513523.1, AL513523.2, HNRNPCL4, GOLM1, PAXX, RPSAP10, ZNF865, CLCN4, ZNRD2, VPS37C, GDI1, RP11-80I15.1, TMEM222, COQ2, TMEM88, RP11-405A12.1, NHP2P1, FOXD1, KLF17P1, GAPDHP1, RPL21P127, CAPSL,
KLF10, SEPTIN7P4, NR4A1, MRPL38, KLF11, TYW1, TXN2, RP6-186E3.1, YIPF2, BABAM2, RPL21P106, DUS3L, FBXL16, GALT, SEPTIN7P5, NPRL3, ACTG1P16, C6orf136, RP1-37N7.5, AGPAT2, KRT8P28, VMO1, RP11-552E4.2, NUDT8, TMEM205,
OPN1MW2, BHLHA9, RP5-1128N12.2, TESK1, DHPS, LCMT1, ESRRB, AL050303.12, RP11-667M19.4, RP11-296L22.7, METAP1D, POM121L3P, URM1, ZFP64P1, AK3, RP11-166J5.1, FRMD8P1, FAM90A8, ERG28, NUTF2P8, RP11-379P1.4, SURF2, ELFN1, POM121L8P, RP11-715G15.2
